Organism: Bos taurus
Source: Gene Ontology annotations
Aspect: biological process
Evidence codes: IBA biological aspect of ancestor; IEA electronic annotation; ISS sequence or structural similarity

Genes annotated directly (2):
- EIF2AK3 (eukaryotic translation initiation factor 2 alpha kinase 3): involved in, ISS; IEA
- RFX6 (regulatory factor X6): involved in, IBA; IEA

Genes annotated directly: involved in, IEA (4):
- FOXA2 (forkhead box A2)
- IL6R (interleukin 6 receptor)
- PDX1 (pancreatic and duodenal homeobox 1)
- NEUROD1 (neuronal differentiation 1)

Further genes annotated to more specific terms (12):
PAX6, INSM1, ARX, PDPK1, BMP5, DLL1, PAX4, CDH2, MNX1, BMP4, BMP6, MIR541

GO term: endocrine pancreas development
The process whose specific outcome is the progression of the endocrine pancreas over time, from its formation to the mature structure. The endocrine pancreas is made up of islet cells that produce insulin, glucagon and somatostatin.
Identifier: GO:0031018
Parent terms: is a animal gross anatomical part developmental process; part of pancreas development; part of endocrine system development
Child terms with annotated genes: type B pancreatic cell differentiation (13); pancreatic A cell differentiation (4); pancreatic D cell differentiation (1); pancreatic epsilon cell differentiation (1)
